GO term: fructose-2,6-bisphosphate 2-phosphatase activity
Species: Danio rerio
Database: Gene Ontology annotations
Description: Catalysis of the reaction: D-fructose 2,6-bisphosphate + H2O = D-fructose-6-phosphate + phosphate.
Identifier: GO:0004331
Parent terms: is a sugar-phosphatase activity
Aspect: molecular function
Evidence codes: IBA biological aspect of ancestor; IDA direct assay; IEA electronic annotation; ISS sequence or structural similarity

Genes annotated directly (6):
- pfkfb1 (6-phosphofructo-2-kinase/fructose-2,6-biphosphatase 1): enables, IBA
- pfkfb2b (6-phosphofructo-2-kinase/fructose-2,6-biphosphatase 2b): enables, IEA; IBA
- pfkfb4b (6-phosphofructo-2-kinase/fructose-2,6-biphosphatase 4b): enables, IBA
- si:dkey-96f10.1 (si:dkey-96f10.1): enables, IBA
- tigara (TP53 induced glycolysis regulatory phosphatase a): enables, IEA; ISS; IBA
- tigarb (TP53 induced glycolysis regulatory phosphatase b): enables, IDA PMID:19015259; IEA; ISS; IBA
